Organism: Homo sapiens
Source: Enrichr library PheWeb 2019
Set type: genes mapped to variants associated with a trait
Resource: http://pheweb.sph.umich.edu/

Genes (19):
- SLC38A4 (solute carrier family 38 member 4)
- NTM (neurotrimin)
- CAAP1 (caspase activity and apoptosis inhibitor 1)
- CDC42 (cell division cycle 42)
- CASZ1 (castor zinc finger 1)
- OAS3 (2'-5'-oligoadenylate synthetase 3)
- UBE2E2 (ubiquitin conjugating enzyme E2 E2)
- STPG2 (sperm tail PG-rich repeat containing 2)
- HLA-C (major histocompatibility complex, class I, C)
- RP11-111M22.2
- CD83 (CD83 molecule)
- CDH12 (cadherin 12)
- HTR1B (5-hydroxytryptamine receptor 1B)
- CSRP3 (cysteine and glycine rich protein 3)
- CELA3A (chymotrypsin like elastase 3A)
- TRPC4 (transient receptor potential cation channel subfamily C member 4)
- WNT4 (Wnt family member 4)
- MALRD1 (MAM and LDL receptor class A domain containing 1)
- DCLK2 (doublecortin like kinase 2)

Gene list: Pain
